Disease: congenital nongoitrous hypothyroidism 2
Species: Homo sapiens
Database: Rat Genome Database disease ontology annotations
Description: A congenital hypothyroidism that has material basis in heterozygous mutation in the PAX8 gene on chromosome 2q13.
Identifier: DOID:0070124
Synonyms: athyreotic hypothyroidism; CHNG2; congenital hypothyroidism due to thyroid dysgenesis; congenital hypothyroidism due to thyroid dysgenesis or hypoplasia
Parent terms: is a autosomal dominant disease; is a thyroid malformation; is a Congenital Nongoitrous Hypothyroidism
Evidence codes: EXP inferred from experiment; IAGP association of genotype and phenotype

Genes annotated directly (3):
- TTF1 (transcription termination factor 1): IAGP from ClinVar PMID:25741868
- SLC26A4 (solute carrier family 26 member 4): IAGP from ClinVar PMID:10190331
- PAX8 (paired box 8): EXP from CTD; IAGP from ClinVar; IAGP from OMIM; 5 more
